# riboflavin reductase (NADPH) activity

Organism: Candidozyma auris
Source: Gene Ontology annotations
Aspect: molecular function
Evidence codes: IEA electronic annotation

Catalysis of the reaction: reduced riboflavin + NADP+ = riboflavin + NADPH + 2 H+.

Genes annotated directly (2):
- CJI97_002837: enables, IEA
- CJI97_004120: enables, IEA

Identifier: GO:0042602
Synonyms: NADPH-riboflavin oxidoreductase activity
Parent terms: is a riboflavin reductase [NAD(P)H] activity
